Organism: Homo sapiens
Source: Enrichr library lncHUB lncRNA Co-Expression
Set type: genes whose expression correlates most with the named gene across public RNA-seq samples
Resource: https://amp.pharm.mssm.edu/lnchub/

Genes (100):
PCDHGA2 LRRTM2 MEGF11 PID1 SHISA7 PCDHGB4 SFXN5 SOX8 PCDHGA9 RND2 PCDHGB1 PCDHGB5 LRRTM3 OLIG2 ATCAY NDRG2 PCDHGA11 PHLPP1 NRXN2 MMD2 TCF12 LHFPL3 CADM2 ADGRB3 TPPP2
ASIC1 ASTN1 CLASP2 SLAIN1 WASF3 ZEB1 APC PCDHGA6 ADAM22 GRIA3 SYT11 PCDHGA10 NCAM1 TMOD2 KLF15 PCDHGB6 NTRK3 FAM168A SCD5 ZCCHC24 PLPPR1 PCDHGA5 TRIM9 PCDHGC4 SLC25A18
CSPG5 RFTN2 GRIK4 PCDHGA8 NLGN3 LHFPL4 LSAMP GRIA4 NRXN1 PCDHGA1 PCDHGB2 SMOC1 SLC6A1 VXN PCDHGA7 ABAT DNER GPR75 TNR PHYHIPL APC2 PCDHGC3 GALNT13 CDH10 PCDHGA12
RASSF2 ATP2B2 CRB1 ALDH5A1 CDH20 GPM6A GRIK2 FXYD6 PCDHGA3 ZDHHC22 KCNJ10 DENND5A PCDHGA4 MAP2 MASP1 PCDHGC5 PCDHGB3 DSCAM PCDHGB7 RAP2A AMER2 DSCAML1 QKI MTSS2 NEU4

Gene list: SLC6A1-AS1
